# response to fluid shear stress

Organism: Homo sapiens
Source: Harmonizome dataset GO Biological Process Annotations 2015
Set type: biological process

Any process that results in a change in state or activity of a cell or an organism (in terms of movement, secretion, enzyme production, gene expression, etc.) as a result of a fluid shear stress stimulus. Fluid shear stress is the force acting on an object in a system where the fluid is moving across a solid surface. (Gene Ontology, GO_0034405)

Genes (30):
- ABCA1 (ATP binding cassette subfamily A member 1)
- ADAM9 (ADAM metallopeptidase domain 9)
- AKT1 (AKT serine/threonine kinase 1)
- ASS1 (argininosuccinate synthase 1)
- CA2 (carbonic anhydrase 2)
- CITED2 (Cbp/p300 interacting transactivator with ED-rich tail 2)
- ETS1 (ETS proto-oncogene 1, transcription factor)
- GJA1 (gap junction protein alpha 1)
- HAS2 (hyaluronan synthase 2)
- HDAC3 (histone deacetylase 3)
- IFT88 (intraflagellar transport 88)
- KLF2 (KLF transcription factor 2)
- KLF4 (KLF transcription factor 4)
- MAP2K5 (mitogen-activated protein kinase kinase 5)
- MAPK7 (mitogen-activated protein kinase 7)
- MEF2C (myocyte enhancer factor 2C)
- MTSS1 (MTSS I-BAR domain containing 1)
- NCF2 (neutrophil cytosolic factor 2)
- NFE2L2 (NFE2 like bZIP transcription factor 2)
- NOS3 (nitric oxide synthase 3)
- P2RX4 (purinergic receptor P2X 4)
- P2RX7 (purinergic receptor P2X 7)
- PDGFRB (platelet derived growth factor receptor beta)
- PKD1 (polycystin 1, transient receptor potential channel interacting)
- PKD2 (polycystin 2, transient receptor potential cation channel)
- SMAD6 (SMAD family member 6)
- SMAD7 (SMAD family member 7)
- SREBF2 (sterol regulatory element binding transcription factor 2)
- TGFB1 (transforming growth factor beta 1)
- TGFB3 (transforming growth factor beta 3)

Link: http://amigo.geneontology.org/amigo/term/GO:0034405
